lacrimal drainage system
Mus musculus, Alliance of Genome Resources curated wild-type expression

Identifier: EMAPA:19245
Parent terms: part of lacrimal apparatus
Child terms with annotated genes: naso-lacrimal duct (51); lacrimal punctum (1)
Aspect: anatomical structure

Genes expressed here (1):
- Mir205 (microRNA 205): (TS26, knock-in reporter) PMID:24116130; (TS28, knock-in reporter) PMID:28511845

Further genes annotated to more specific terms (51):
Cdh1, F11r, Zfp219, Adam10, Prxl2a, Rab27b, Arl8b, Rab38, Dlx1, Tmem14c, Spry4, Dsg2, Adgra3, Pdgfa, BC006965, Serpinb6b, Has3, Lrrtm1, Phlda1, Dsp, Abr, Wdpcp, Otx1, Krt5, Kif13a,
Serpinb5, Apex1, Exo1, Krt19, Tpd52, Large2, Asns, Kpna1, Nxpe2, Fgf7, Mia, Fat2, Cblc, Fgf10, Nbl1, Uqcrh, Epcam, Erbb2, Fras1, Igsf9, Barx2, Ccdc3, Ppil1, Firre, Grb7,
Trim2
